Organism: Homo sapiens
Source: miEAA, GO Annotations indirect mature

microRNAs (47):
- hsa-miR-124-3p
- hsa-miR-1252-3p
- hsa-miR-129-1-3p
- hsa-miR-15b-5p
- hsa-miR-202-5p
- hsa-miR-298
- hsa-miR-3127-3p
- hsa-miR-34b-3p
- hsa-miR-3606-3p
- hsa-miR-3614-5p
- hsa-miR-3646
- hsa-miR-3664-3p
- hsa-miR-375-3p
- hsa-miR-3929
- hsa-miR-4282
- hsa-miR-4433a-3p
- hsa-miR-4478
- hsa-miR-4649-3p
- hsa-miR-4652-3p
- hsa-miR-4695-5p
- hsa-miR-4698
- hsa-miR-4722-5p
- hsa-miR-4743-3p
- hsa-miR-4762-5p
- hsa-miR-4768-3p
- hsa-miR-4769-3p
- hsa-miR-485-5p
- hsa-miR-495-5p
- hsa-miR-510-5p
- hsa-miR-513a-3p
- hsa-miR-513c-3p
- hsa-miR-5196-3p
- hsa-miR-5586-5p
- hsa-miR-574-5p
- hsa-miR-6500-3p
- hsa-miR-665
- hsa-miR-6756-3p
- hsa-miR-6808-5p
- hsa-miR-6832-3p
- hsa-miR-6867-5p
- hsa-miR-6884-5p
- hsa-miR-6893-5p
- hsa-miR-7158-5p
- hsa-miR-7160-5p
- hsa-miR-8063
- hsa-miR-877-5p
- hsa-miR-940

microRNA set: regulation of hematopoietic progenitor cell differentiation (GO:1901532)
